TRANDOLAPRIL
Homo sapiens, DGIdb

Targets (4):
- ACE (angiotensin I converting enzyme): inhibitor; ChEMBL, GuideToPharmacology, TEND, TTD, TdgClinicalTrial
- CES1 (carboxylesterase 1): PharmGKB
- GRK5 (G protein-coupled receptor kinase 5): PharmGKB
- PTPRD (protein tyrosine phosphatase receptor type D): PharmGKB
